Disease: Left Ventricular Noncompaction 7
Species: Homo sapiens
Database: Rat Genome Database disease ontology annotations
Identifier: DOID:9004515
Synonyms: LVNC7
Parent terms: is a left ventricular noncompaction
Evidence codes: IAGP association of genotype and phenotype

Genes annotated directly (1):
- MIB1 (MIB E3 ubiquitin protein ligase 1): IAGP from ClinVar; IAGP from OMIM; IAGP from ClinVar PMID:23314057; 2 more
